Gene list: CANTUZUMAB RAVTANSINE
Species: Homo sapiens
Database: Harmonizome dataset DGIdb Drug Targets 2026
Link: https://dgidb.org/results?searchType=drug&searchTerms=CANTUZUMAB RAVTANSINE
Set type: drug
Association: protein-drug associations by data aggregation and curation
Measurement: association by data aggregation

Genes (16):
MUC1, TUBA1C, TUBB2B, TUBA3E, TUBA3C, TUBB4A, TUBA4A, TUBB3, TUBB6, TUBB8, TUBA1B, TUBA1A, TUBB4B, TUBB2A, TUBB1, TUBB
